# Cross-presentation of soluble exogenous antigens (endosomes)

Organism: Rattus norvegicus
Source: Reactome, Enrichment Map gene sets
Note: members projected from human orthologs

Genes (41):
- Adrm1 (ADRM1 26S proteasome ubiquitin receptor)
- Cd207 (CD207 molecule)
- Fcgr1a (Fc gamma receptor 1A)
- Mrc1 (mannose receptor, C type 1)
- Mrc2 (mannose receptor, C type 2)
- Psma1 (proteasome 20S subunit alpha 1)
- Psma2 (proteasome 20S subunit alpha 2)
- Psma3 (proteasome 20S subunit alpha 3)
- Psma4 (proteasome 20S subunit alpha 4)
- Psma5 (proteasome 20S subunit alpha 5)
- Psma6 (proteasome 20S subunit alpha 6)
- Psma7 (proteasome 20S subunit alpha 7)
- Psmb1 (proteasome 20S subunit beta 1)
- Psmb10 (proteasome 20S subunit beta 10)
- Psmb2 (proteasome 20S subunit beta 2)
- Psmb3 (proteasome 20S subunit beta 3)
- Psmb4 (proteasome 20S subunit beta 4)
- Psmb5 (proteasome 20S subunit beta 5)
- Psmb6 (proteasome 20S subunit beta 6)
- Psmb6l1 (proteasome 20S subunit beta 6 like 1)
- Psmb7 (proteasome 20S subunit beta 7)
- Psmb8 (proteasome 20S subunit beta 8)
- Psmb9 (proteasome 20S subunit beta 9)
- Psmc1 (proteasome 26S subunit, ATPase 1)
- Psmc2 (proteasome 26S subunit, ATPase 2)
- Psmc3 (proteasome 26S subunit, ATPase 3)
- Psmc4 (proteasome 26S subunit, ATPase 4)
- Psmc5 (proteasome 26S subunit, ATPase 5)
- Psmc6 (proteasome 26S subunit, ATPase 6)
- Psmd1 (proteasome 26S subunit, non-ATPase 1)
- Psmd11 (proteasome 26S subunit, non-ATPase 11)
- Psmd12 (proteasome 26S subunit, non-ATPase 12)
- Psmd13 (proteasome 26S subunit, non-ATPase 13)
- Psmd14 (proteasome 26S subunit, non-ATPase 14)
- Psmd2 (proteasome 26S subunit ubiquitin receptor, non-ATPase 2)
- Psmd3 (proteasome 26S subunit, non-ATPase 3)
- Psmd6 (proteasome 26S subunit, non-ATPase 6)
- Psmd7 (proteasome 26S subunit, non-ATPase 7)
- Psmd8 (proteasome 26S subunit, non-ATPase 8)
- Psme1 (proteasome activator subunit 1)
- Psme2 (proteasome activator subunit 2)

Identifier: 10185885
